Junb (jun B proto-oncogene, AP-1 transcription factor subunit) (part 2 of 4)
Mus musculus, UniBind robust binding sites

Method: ChIP-seq peaks with a well-placed motif match, within 1000 bases of a transcription start site; from most of the collection's experiments

Genes with a site, most supported first, continued:
Gm12037 Zrsr1 Vrk2 ENSMUSG00000068314 Stk10 Lcp2 Mat2b Ccng1 Clint1 Rack1 Gm25296 9930111J21Rik1 Mgat1 Hnrnph1 N4bp3 D930048N14Rik Ppp2ca Hspa4 Mrpl22 Btnl10 Iba57 Mprip Cops3 Tnfrsf13b Gas7
Cntrob Trappc1 Shbg Eif4a1 Asgr2 Pld2 ENSMUSG00000072768 Slc25a11 Rnf167 Med31 4930563E22Rik Gm10392 Unc119 AU040972 ENSMUSG00000083161 Gm11520 Csf3 Stat5b Coa3 Hrob Mettl2 Tanc2 Polg2 Abca8b ENSMUSG00000085985
Cd300lf Unk Trim65 Sphkos Sec14l1 Eif4a3 ENSMUSG00000085636 Hgs Arl16 Ccdc57 Metrnl Gm26520 Dnajc27 Atad2b ENSMUSG00000113093 Rrm2 Id2 ENSMUSG00000112171 Gm24922 Gm48237 Scin Dnajb9 Mir5627 Klhl28 Togaram1
Cox16 Gm49654 Gm47447 Entpd5 Bbof1 Acyp1 Psmc1 Lyset Moap1 Hsp90aa1 Inf2 ENSMUSG00000101814 Macc1 Sfrp4 ENSMUSG00000085331 H4c8 Gm11335 H3c6 Cmah ENSMUSG00000084788 Gm23206 Gmds ENSMUSG00000113965 Gm47150 Gm48056
Gm34084 Susd3 Iars1 Gadd45g Gm48623 Mxd3 ENSMUSG00000113459 Uqcrb Ramacl Zfp874a Gm38307 Erap1 Lysmd3 Mef2c Tent2 F2r ENSMUSG00000113631 ENSMUSG00000047643 Sgtb Zswim6 Mtrex Dhx29 Rpl15 Nkiras1 Anxa7
Plau Ap3m1 Adk Lrmda Arf4 ENSMUSG00000090861 ENSMUSG00000115523 Gm49180 Pnp2 Or6e1 ENSMUSG00000115270 Dcaf11 ENSMUSG00000053588 Gmpr2 Nedd8 Pspc1 Phf11d Dleu2 Dpysl2 ENSMUSG00000098365 Zc3h13 Gpalpp1 Nufip1 Tsc22d1 Gm49009
Mbnl2 Brix1 Rad1 ENSMUSG00000115151 Ebag9 Zhx2 Derl1 Gm36677 ENSMUSG00000091412 Arc Tmem184b Josd1 Sack1f 8430426J06Rik Rbx1 Samm50 Gm22818 Hdac10 Spmip11 Gm49449 Gm16537 Gpr84 Gm37322 Trap1 Hmox2
Cdip1 Zc3h7a ENSMUSG00000089207 Ranbp1 Trmt2a ENSMUSG00000087556 Rfc4 ENSMUSG00000116733 Ccdc50 Umps Gm15829 Gm23518 Wdr5b Fbxo40 Tmem39a Btla Tfg Gm30790 ENSMUSG00000084746 Gm10791 Usp16 Ifngr2 Mrps6 Slc5a3 Gm49711
Gm49722 Mir6964 Zbtb21 Scaf8 ENSMUSG00000116644 Gm7177 6330415G19Rik Tnfrsf12a Rnps1 D330041H03Rik E4f1 Uqcc4 Gm50295 Rpl10a Gm49889 Rab44 Pi16 ENSMUSG00000086534 Zfp811 Gm26693 Rab11b ENSMUSG00000090952 Ndufa7 Rps28 Stk19-ps1
Abhd16a Ddr1 ENSMUSG00000086867 Abcf1 ENSMUSG00000092317 Supt3 Slc35b2 Lonp1 Clpp Khsrp Trip10 Tmem232 Txndc2 Rab31 Tgif1 Xdh Haao Calm2 Gm7400 Thoc1 Gm50063 ENSMUSG00000092124 Apc Hspa9 Ctnna1
Ube2d2a Hars1 Hars2 Gm38182 Lars1 Rps14 Csf1r Slc26a2 Sec11c Nfatc1 Zfp407 Cndp2 Gstp1 Pold4 Kat5 Gm37376 Atg2a Prdx5 Stip1 Mark2 Snora57 1810009A15Rik Mir5136 Gm49416 Ms4a20
ENSMUSG00000086213 Gm50348 1110059E24Rik Abhd17b Mamdc2 Rcl1 Pdcd1lg2 A930007I19Rik Minpp1 Gm54639 Ifit3 Hectd2 Btaf1 Hhex Exoc6 Tm9sf3 Dnmbp Sh3pxd2a Gm50440 Zfp950 Gm13261 Gm38383 Spaca9 Setx Zdhhc12
Kyat1 Gpr107 D330023K18Rik Uck1 Snora65 Hspa5 Rabepk Psmd5 Lhx6 ENSMUSG00000087187 1700057H21Rik Stam2 ENSMUSG00000084938 4930555B11Rik Marchf7 Cd302 Gm13616 Nostrin Erich2 Erich2os Hat1 Scrn3 Cirsr ENSMUSG00000086546 ENSMUSG00000086813
Ctnnd1 ENSMUSG00000080873 Psmc3 Hsd17b12 ENSMUSG00000083306 Trim44 Nat10 A930018P22Rik ENSMUSG00000093368 Rpusd2 Rad51 Ehd4 Serf2 Spg11 Snrnp200 1810024B03Rik Gm14009 Ubox5 Fastkd5 ENSMUSG00000082044 ENSMUSG00000001768 Zfp1001 E2f1 Procr Dlgap4
4930405A21Rik Snhg17 Gm14254 Zfp335 Zfp335os Cass4 Prelid3b Rtel1 Rbis Mir7008 Acad9 Anxa5 1810062G17Rik Mir7009 Gm12532 Pgrmc2 D3Ertd751e Sclt1 ENSMUSG00000104166 Gm30074 Gm10293 Gm20750 Nhlrc3 Mir8120 Mfsd1
Gm26771 Dclk2 Atp8b2 Rab13 Gm42674 Zfp687 ENSMUSG00000085956 Prune1 Adamtsl4 Tars2 Mrps21 Aph1a Pde4dip Gm42941 St7l Capza1 Cttnbp2nl Dram2 Cept1 Strip1 ENSMUSG00000078604 Gm12500 Sars1 Gm9889 Vcam1
1700061I17Rik ENSMUSG00000105550 Tbck Ctbs ENSMUSG00000048652 Fubp1 Plekhf2 Wwp1 Fbxl4 Manea ENSMUSG00000083872 Ubap1 Rnf38 Shb ENSMUSG00000086267 Inip Orm2 Tmem268 ENSMUSG00000087540 Haus6 ENSMUSG00000054351 Plaa Atg4c Mir761 Nsun4
Kif2c St3gal3 Mfsd2a Stx12 Sytl1 Sh3bgrl3 Zfp593 Pafah2 Srrm1 Lypla2 Mul1 ENSMUSG00000093180 Pdpn Gm13091 Cdk11b Gm16023 Mib2 Perm1 Cyp51 Speer1f Sema3c A630072M18Rik Rsbn1l Gsap Fgl2
Lmbr1 ENSMUSG00000097561 Emilin1 Mrpl33 Pisd Uvssa Tnip2 Htt Trmt44 Slc2a9 Gm7854 Gm43790 4930425K10Rik ENSMUSG00000106282 Rchy1 Thap6 Ccdc18 Srrd Hps4 Gm17122 Mmab Mvk Mir7028 Oasl1 Gm13822
Pxn Rasal1 Gm15749 Aldh2 Gm42879 Gm42907 Denr Vps37b ENSMUSG00000106261 Ogfod2 ENSMUSG00000085433 Crcp Ndufa12-ps Gm42884 Mettl27 Gm42731 Lrwd1 Alkbh4 Mepce Pilra Adap1 Micall2 Amz1 Atp5mf Gm15739
Slc46a3 Pon2 Gpr85 D830026I12Rik ENSMUSG00000085264 Met ENSMUSG00000098525 Gm43029 Cyren Wdr91 Fmc1 Gm23010 Braf Trbv13-1 Rny1 Lrrc61 Gimap8 Hoxa1 Hotairm1 ENSMUSG00000098537 Lancl2 Il23r Rpia 2310069B03Rik Mthfd2
Dguok ENSMUSG00000072950 Gm44089 Timcc Snrpg Gm44418 Sumf1 Srgap3 Gm44081 Tatdn2 Gm44331 Zfand4 Fxyd4 Necap1 Ptpn6 Eno2 Cdca3 Usp5 ENSMUSG00000101191 Foxm1 BC049715 Eps8 Gm44013 Cmas C2cd5
Etfrf1 Stk38l Rps9 Leng9 Ppp1r12c Isoc2a Zfp446 Fosb Cadm4 Cic Coq8b Gm20479 Map4k1 Eif3k Sipa1l3 Zfp27 Gm10640 Pop4 Gm28453 Ap2a1 Crebzf ENSMUSG00000109037 Gm22226 Nars2 C230038L03Rik
Gab2 Capn5 Emsy Rps3 Snord15a Plekhb1 P2ry2 Lamtor1 Tomt Tpp1 Eif3f 1110004F10Rik Igsf6 Tnrc6a ENSMUSG00000108382 Gdpd3 Tmem219 Cd2bp2 Zfp771 Setd1a Gm44674 Tacc2 Edrf1 Zfp511 Tubgcp2
Echs1 Or13a19 ENSMUSG00000110092 Kcnq1ot1 Gm44776 Elavl1 Gm7461 Gm6410 Xkr5 Gm45412 Gm45267 ENSMUSG00000109880 Vps37a Cnot7 Gm16192 Trappc11 Naf1 Zfp963 Cope Ddx49 Lsm4 Ifi30 ENSMUSG00000110575 Tecr D8Ertd738e
Ier2 ENSMUSG00000118643 Mt2 Ccl22 Cmtm3 Rrad Gm33023 ENSMUSG00000088428 Mthfsd Gm10717 Gm47741 Phxr4 Slc36a4 Keap1 Zfp809 Oaf ENSMUSG00000111082 Sik3 Ppcdc Csk Arih1 Gm16759 Plekho2 Snx1 Gm15563
Usp3 Ca12 Gm47047 Bnip2 4930554C24Rik Gm10634 Mthfsl Slc9a9 U2surp Gm28424 Alas1 Gm33564 Mapkapk3 Inka1 Gm37401 Map4 Nbeal2 ENSMUSG00000098127 Dlec1 Gorasp1 Ttc21a Cxcr6 ENSMUSG00000110834 Ppp2r3d Clcn5
Gripap1 Psmb7-ps2 Rbm3 Rbm3os Cybb Mir5617 Uxt A230072C01Rik Wdr44 L1cam ENSMUSG00000077743 Mbtps2 Sgk3 Il17a Sema4c Cox5b Mgat4a Mrpl30 Mitd1 Creg2 Wdr75 Nab1 Stk17b Mir7681 Casp8
Sumo1 Nop58 Ctla4 Plekhm3 Rufy4 Gm37931 ENSMUSG00000093155 Cnppd1 Retreg2 Glb1l Stk16 Gm29519 1700067G17Rik B230216N24Rik 1810006J02Rik ENSMUSG00000054006 Rnu4atac ENSMUSG00000107722 Tmem37 Pfkfb2 Tmcc2 Mdm4 Ube2t Nav1 ENSMUSG00000104145
Gm15479 Nmnat2 Rgs8 Axdnd1 Zbtb37 Gm16548 Adcy10 ENSMUSG00000104194 Gm37748 ENSMUSG00000094668 Kmo Dusp10 1700112H15Rik Gm37095 Gm48281 Gm31904 Gm48854 Rps2-ps3 Gm48189 LOC139637970 ENSMUSG00000088978 Rnf146 Scml4 1700027J07Rik Nepn
Man1a Gm16998 Gja1 P4ha1 ENSMUSG00000077090 Gm31763 ENSMUSG00000112433 Eef2 Tcp11l2 ENSMUSG00000112326 Dram1 Scyl2 1500026H17Rik ENSMUSG00000088553 Cnot2 Lyz2 Gm38289 Slc16a7 B4galnt1 Mbd6 ENSMUSG00000092593 Rbms2 Gm29585 Patz1 Morc2a
Tug1 Osm Ascc2 ENSMUSG00000084280 Gm22123 Ccm2 ENSMUSG00000084231 Rab1a Gm12053 Prorsd1 ENSMUSG00000085165 Chac2 Lsm11 Ifi47 Canx Clk4 Msantd5l Gm12205 Carinh Hint1 Sh3bp5l Zfp672 Rnf187 Med9 Med9os
Tom1l2 Drc3 Natd1 ENSMUSG00000080912 Gm45605 B9d1 ENSMUSG00000060808 Akap10 ENSMUSG00000087058 Pik3r5 Eif5a Gm12316 Blmh Phf12 Rab34 Supt6 Sdf2 Zfp207 Slfn4 Ap2b1 Znhit3 Mrps23 Eme1 Phospho1 Nfe2l1
Sp2 Arl5c Gm22059 Rab5c Rnd2 Nbr1 Brca1 ENSMUSG00000064702 Plcd3 Acbd4 Prr29 Gm15642 Tmc8 Gaa Aatk Slc38a10 P4hb Gm11792 Rab10os Gm48210 ENSMUSG00000084597 Nol10 ENSMUSG00000114024 Gm47705 Mir6937
ENSMUSG00000092931 Polr1f Agmo Gm47552 Ralgapa1 ENSMUSG00000046747 ENSMUSG00000092949 Mipol1 Prps1l3 Rps29 ENSMUSG00000099021 ENSMUSG00000105788 ENSMUSG00000106279 L2hgdh Dmac2l Gm47556 Max Susd6 Gm47941 Med6 Tgfb3 Gm48008 Glrx5 Papola Gm26912
Btbd6 Ighv8-6 Ighv1-63 ENSMUSG00000106599 Tasor2 Gm48783 Gng4 Gpr141 Gm11292 E2f3 Uqcrfs1 Ripk1 Serpinb6a Fam50b Gm47754 Riok1 Smim13 ENSMUSG00000113399 Gm16578 Ubqln1 Spata31d1e Gm48812 ENSMUSG00000113257 Gm47603 Gm47417
Gm17039 Gm28044 Zfp953 Zfp456 Gm28041 Zfp429 Zfp58 Zfp273 Iqgap2 ENSMUSG00000114414 Naip1 Pik3r1 Srek1 Erbin Rnf180 Gm48684 ENSMUSG00000109853 Gpbp1 Gm15326 ENSMUSG00000086092 Gm48876 Mocs2 Itga1 Gm49395 Gm48860
Ecd Fam149b Gm37590 Zmiz1 Gm47920 Dcp1a Prkcd ENSMUSG00000114553 Btd Mapk8 Gm17173 ENSMUSG00000115275 Gm48917 Dlgap5 Tlr11 Ttc5 Parp2 Rpph1 Traj39 Tgm1 Gzmb Mphosph8 Btf3-ps18 Cdadc1 Mtmr6
ENSMUSG00000114948 Sorbs3 Polr3d Mir320 Med4 ENSMUSG00000089733 Gm48931 Tpt1 Gm4285 Gtf2f2 Vwa8 Mtrf1 Wbp4 Diaph3 Cln5 Ednrb Gpr18 Nipbl ENSMUSG00000088803 Golph3 Retreg1 Fbxo43 Ywhaz Gm34529 Ncald
Dcstamp Lrp12 Angpt1 ENSMUSG00000097805 Atad2 Ntaq1 Ndufb9 Tatdn1 ENSMUSG00000101167 Asap1 ENSMUSG00000101132 Gm37042 Zc3h3 Ppp1r16a Gm22107 Rpl3 ENSMUSG00000105167 Aco2 Phf5a Smdt1 ENSMUSG00000116338 Pacsin2 Gramd4 Tbc1d22a Chkb
ENSMUSG00000079242 Gm44502 Mapk8ip2 ENSMUSG00000116190 Rhebl1 Tmbim6 Nr4a1 Pde1b Coro7 Dnaja3 Txndc11 Mpv17l Pdxdc1 AA914427 Gm20615 Ap2m1 Liph Igf2bp2 4632428C04Rik Gm15729 Nrros Eaf2 Golgb1 Gm49599 Arhgap31
Ift57 Cd47 ENSMUSG00000095977 Gm22422 Nit2 ENSMUSG00000097876 Gm20942 Nsun3 Nrip1 Gm32865 Bach1 Mis18a ENSMUSG00000085329 Hmgn1 Snx9 Dynlt1f 4930452A19Rik ENSMUSG00000099384 Prkn Pacrg Mas1 Tbp Psmb1 ENSMUSG00000116940 Gm50433
9530082P21Rik Tbl3 Unkl Gm50026 Crebrf ENSMUSG00000117007 ENSMUSG00000089622 Zfp414 Pram1 Kifc1 ENSMUSG00000092512 AA388235 Hsd17b8 Hspa1b Clic1 Atp6v1g2 Nfkbil1 H2-Q10 4833427F10Rik H2-M3 ENSMUSG00000092556 Or5v1 Or5v1b Cd2ap Pla2g7
Slc29a1 Mad2l1bp Gtpbp2 Pex39 AI661453 Cimip3 Gm9191 Zfp119b Gm49938 Gm9320 Rasgrp3 ENSMUSG00000117446 Ppm1b 1110020A21Rik Pigf Cript Mcfd2 Gm20939 Gm50024 Svil Gm34804 ENSMUSG00000117359 Mib1 Osbpl1a Ino80c
Reep5 Egr1 Lrrtm2 Taf7 Hdac3 Rell2 Pcdh1 Yipf5 Gm50409 1700044K03Rik Gm22597 Iigp1 Fbxo38 Spink10 Wdr7 Gm50368 Spire1 4930503L19Rik Stard6 ENSMUSG00000118294 Atp9b ENSMUSG00000109923 Kmt5b Ndufv1 Cdca5
Zfpl1 Snx15 Gm50198 Trmt112 Ppp1r14b Tut1 Gm50343 Ms4a4b Ms4a6b Tle4 Pabir1 Papss2 ENSMUSG00000080678 Ch25h Gm26902 Lipa Gm50257 ENSMUSG00000087783 Fgfbp3 Mms19 Zfyve27 BC037704 Mrpl43 Twnk Kazald1
Mxi1 4833407H14Rik Dclre1a Nhlrc2 Ablim1 Cdnf Msantd7 Hspa14 Gm13293 Nebl Dnajc1 Il36g Gm24875 Man1b1 Tmem250 Phyhd1 Gm14471 Nup214 Golga2 Swi5 Sh2d3c Lhx2 Gm13522 ENSMUSG00000086578 Gm13618
Ppig Hnrnpa3 Gm24574 Madd ENSMUSG00000085261 Cd82 Gm10804 Gm13872 Cstf3 Gm13986 Pak6 Knl1 Snap23 Ell3 Bloc1s6 Bloc1s6os ENSMUSG00000086416 Fahd2a Ttl ENSMUSG00000087151 Gm14029 Slc20a1 Tmem230 Plcb4 Flrt3
Sec23b ENSMUSG00000092758 3300002I08Rik Rbck1 Pofut1 Gss ENSMUSG00000085010 Uqcc1 Tgm2 Sack1d ENSMUSG00000085274 Spata2 Adnp Nfatc2 Ctsz Adrm1 Dido1 Tpd52l2 Mrps28 Phc3 Ndufb5 Mrpl47 Ccna2 Bbs12 1700017G19Rik
ENSMUSG00000104161 ENSMUSG00000102510 Tsc22d2 Sucnr1 Gm24382 Mir15b Mir16-2 Gatb ENSMUSG00000085527 Mettl25b Isg20l2 Iqgap3 Mef2d ENSMUSG00000104333 Gm15417 Ltap1 Ubap2l Rps27 Dennd4b Ctss Ensa Mir7014 Bola1 H3c15 ENSMUSG00000095701
ENSMUSG00000097041 Lix1l Gm5544 Gm18982 ENSMUSG00000000562 Gm53046 S1pr1 Gm29736 Gclm Bcar3 Cyp2u1 ENSMUSG00000097761 Aimp1 H2az1 ENSMUSG00000105676 Trmt10a Clca4b Dnai3 Zzz3 Gm26456 ENSMUSG00000085295 Virma ENSMUSG00000078772 4930480G23Rik Bach2
1700055D18Rik Stx17 Ctnnal1 Gm12529 Mup6 Tnfsf15 Tle1 Hacd4 Ifna14 ENSMUSG00000081784 Klhl9 Gm26566 Gm24468 Gm12709 Magoh Efcab14 Faah Tmem125 Smap2 Yars1 S100pbp Marcksl1 Khdrbs1 Fgr Slc9a1
Mir5122 Maco1 Eloa ENSMUSG00000101493 Arhgef10l Crocc Tnfrsf8 Mtor Pik3cd Phf13 Ssu72 Vwa1 ENSMUSG00000105800 ENSMUSG00000106658 Wdr46-ps Gm6465 Ptpn12 Gm18830 ENSMUSG00000089475 ENSMUSG00000054116 ENSMUSG00000107015 Gm43852 Nop14 Grk4 Gm15650
Mrfap1 Wdr1 Gm7882 Pcdh7 4932441J04Rik Rell1 Tbc1d1 Gm43323 Gm26725 Atp10d Ociad1 Srd5a3 Aasdh Uba6 Utp3 Uso1 2010109A12Rik Ccni Gm43302 Gbp6 Usp30 Taok3 ENSMUSG00000093041 Sh2b3 Gm15846
P2rx7 Vps33a Gtf2h3 Eif2b1 Psph Limk1 Fbxo24 Lrch4 Zcwpw1 Gm43195 Bri3 Trrap Arpc1b Rpl21 ENSMUSG00000106674 Smim30 1110019D14Rik Tfec Gm29591 Zfp800 Gm13852 Slc37a3 Ndufb2 Gm16272 Dennd11
Trbv10 Trbv12-1 ENSMUSG00000104326 Repin1 Gm44965 Tra2a Hnrnpa2b1 Cbx3 Gm44130 Kdm3a Gm38114 Pole4 Pcyox1 Gm45140 Rab7 Ruvbl1 Kbtbd12 Gm44123 Gm45217 Gm20705 Gm18422 Mtmr14 Gm26982 Gm44079 Raf1
Tmcc1 Depp1 Wnt5b Atp6v1e1 Clec4a1 Cops7a Ing4 Gm44597 Cracr2a Clec2d Klre1 Klra5 Gpr19 2810454H06Rik Smco3 ENSMUSG00000107839 Gm15873 Tmem150b Gm45133 Epn1 Zfp28 Rps5 Zfp324 C5ar1 Calm3
Mill2 Vasp Ppp1r13l Ppp1r37 4732471J01Rik Sertad3 Hipk4 Zfp607b Gm26920 Zfp566 Zfp382 Nfkbid Hspb6 Proser3 Mir9769 Sbsn Uri1 Zfp788 Zfp975 Klk1b7-ps Gm44646 Atf5 Nup62 Akt1s1 Tbc1d17
Mir707 Scaf1 Nosip Prrg2 Snrnp70 Gm2788 Klf13 Mtmr10 Gm45212 Fan1 ENSMUSG00000109329 4833412C05Rik Gm44686 Gm7580 Fanci Ap3s2 ENSMUSG00000097699 Prc1 Blm Crtc3 Tmem126b Alg8 Uvrag Gm45185 Snord15b
Neu3 Fam168a Clpb Lrrc51 Numa1 ENSMUSG00000081911 Btbd10 Lyrm1 Dcun1d3 Spns1 Eif3c Il27 Zfp747 Zfp764l1 Zranb1 Pgghg Ifitm3 Pkp3 Dusp8 ENSMUSG00000109958 Fadd Gm16180 Xab2 Pet100 Ccl25
Ing1 Gm10689 Gm45238 Gm45413 Eif4ebp1 Leprotl1 Dusp4 Tnks Ufsp2 Cfap96 ENSMUSG00000110289 Slc25a42 Nr2f6 Ano8 Colgalt1 Mcm5 Rfx1 C330011M18Rik Rnaseh2a Junb Dhps Nudt21 Ogfod1 Ciapin1 Coq9
Cnot1 4930513N10Rik ENSMUSG00000110661 Got2 Ranbp10 Psmb10 Gm45752 Dus2 Ddx28 ENSMUSG00000054069 Zfp821 Atxn1l Nudt7 4933408N05Rik Gm15684 ENSMUSG00000104484 Cyba Ankrd11 ENSMUSG00000064450 Gm16237 Dcun1d5 Dync2h1 Mmp10 Cep57 Fam76b
Cwc15 Kdm4d Gm25791 Gm24455 Gm24299 ENSMUSG00000106649 Fbxl12os Gm48069 Shfl Prkcsh Odad3 Gm39317 Siae Spa17 Tbcel Vps11 4931429L15Rik Usp28 Gm25558 Poglut3 Fbxo22 Rcn2 Ubl7 Pml ENSMUSG00000111180
Lctl Dpp8 ENSMUSG00000111092 BC050972 Polr2m ENSMUSG00000111839 Snhg5 Gm23707 Bcl2a1b Gm29094 Cep70 Gm38327 Cdv3 Aste1 Nek11 ENSMUSG00000102300 Rbm5 Mon1a ENSMUSG00000052724 Plcd1 Cx3cr1 ENSMUSG00000111792 Slc25a38 Nktr Higd1a
ENSMUSG00000111079 Gm47117 Snrk Gm26797 2010315B03Rik Wdr13 5730405O15Rik Nkrf Rpl39 Elf4 Plac1 Irak1 Mir718 Mir5132 Tasl Uty Rrs1 Gm29520 Gm15818 Slco5a1 Lactb2 Rpl7 Il17f Dst Fam168b
Vwa3b ENSMUSG00000102231 Cracdl ENSMUSG00000102985 Gm37347 AI597479 Tgfbrap1 ENSMUSG00000084817 Gm17767 Gm29453 Gm28323 Gls Gm37863 Hspd1 Hspe1 Plcl1 ENSMUSG00000102549 Ccnyl1 2810408I11Rik ENSMUSG00000099707 ENSMUSG00000094050 ENSMUSG00000093956 Cnot9 Rnf25 Stk36
ENSMUSG00000104497 ENSMUSG00000102721 Gm28884 Gpr55 Ptma Ube2f Scly Gin1 ENSMUSG00000089169 Relch Pign ENSMUSG00000101791 Gm37510 Zranb3 R3hdm1 Elk4 Gm29257 Syt2 Lgr6 Gm26930 ENSMUSG00000102822 Gm28501 ENSMUSG00000103152 Gm34816 Rgl1
Lamc2 ENSMUSG00000079138 Shcbp1l Gm5532 Cep350 ENSMUSG00000102833 Cop1 Gm37729 Ccdc181 Gm26110 F11r Alyref2 ENSMUSG00000059058 Ifi213 Ifi208 Or6k14 ENSMUSG00000104520 Gm37267 Disp1 Gm26169 Hsd11b1 Esr1 Mtrf1l Gm30906 Gm48324
Gm15568 Gm48843 Heca Ccdc28a ENSMUSG00000096977 Bclaf1 ENSMUSG00000069713 Mtfr2 Gm33728 Gm10825 ENSMUSG00000097012 Stx7 Ncoa7 Zup1 Tspyl1 ENSMUSG00000111358 Rev3l Traf3ip2os1 Sesn1 Ostm1 Gm48061 Gm5950 Gm48053 Serinc1 LOC100504180
Dnajb12 Pldi D830039M14Rik Ddx50 Rhobtb1 ENSMUSG00000112842 Gm47015 Arid3a ENSMUSG00000095615 Cbarp Ndufs7 Adat3 Scamp4 Sgta Zfr2 Celf5 Nuak1 Gm47962 Pwp1 Mir1931 Ccdc38 Cep83 Cep83os ENSMUSG00000055108 Gm35722
Gm15666 Otogl Nap1l1 Rab3ip ENSMUSG00000112627 Yeats4 Gm48772 ENSMUSG00000112539 Mir6412 Gm36208 Rdh1 Rdh16f1 Gm23182 Rab5b Ormdl2 Sarnp Gas2l1 Kremen1 Urgcp Zpbp Sec61g Fbxo48 Slc1a4 Gm12036 Rel
Mir6372 Fancl Eml6 Pank3 Dppa1 Zfp62 Or2y1f Or2y1 Gfpt2 Tbc1d9b Zfp354c Phykpl Jade2 Vdac1 9530068E07Rik LOC118567943 Pdlim4 ENSMUSG00000086039 Ccdc69 Faxdc2 Trim17 H2ac25 H2bc26 ENSMUSG00000106175 Gjc2
Aldh3a2 Ubb Trim16 ENSMUSG00000085532 Spem3 Ctdnep1 Elp5 ENSMUSG00000105100 Clec10a Mink1 Spag7 Rpl23a-ps2 Dhx33 ENSMUSG00000084599 Shpk Mnt Sgsm2 Mir212 1700016P03Rik Mir132 Pitpna Fam222b Lyrm9 Wsb1 Mir193a
Gm17268 Gm48467 Snord7 Taf15 Gm11429 Acaca Usp32 Rnft1 Vmp1 Ptrh2 C030037D09Rik Akap1 Scpep1 Gm22534 Rsad1 Slc35b1 Gm29477 ENSMUSG00000085578 4833417C18Rik Tbx21 Gm11572 Tbkbp1 Gm11592 Psmb3 Plxdc1
Hap1 Gm12348 Dnajc7 Nkiras2 Becn1 Rpl27 Ifi35 4930417O22Rik Tmem101 Hdac5 Mir8101 Ccdc43 Spata32 Kpna2 Gm11722 ENSMUSG00000086733 Wbp2 Tnrc6c Dnah17 ENSMUSG00000088119 Cant1 Cbx8 Mrpl12 ENSMUSG00000077830 Efr3b
Itsn2 Gm3625 Ubxn2a Ldah E2f6 Slc66a3 Klf11 Trappc12 ENSMUSG00000092653 Dld Cog5 F730043M19Rik Ahr Gm48236 Arl4a Lsmem1 Dock4 Zfp277 Pnn ENSMUSG00000112950 Pcnx4 2210039B01Rik Atp6v1d Eif2s1 Rad51b
Zfyve26 Gm47767 Fcf1 Arel1 Jdp2 ENSMUSG00000091942 Ahsa1 ENSMUSG00000106561 Adck1 Gm5655 Sel1l Gpr65 Gm47132 Nrde2 Ppp4r3a D130020L05Rik Golga5 Ddx24 ENSMUSG00000091573 Serpina3f Serpina3h ENSMUSG00000088789 ENSMUSG00000113722 Atg2b Gskip
Ccnk Setd3 Evl Wars1 Wdr25 Gm48632 ENSMUSG00000103898 ENSMUSG00000113830 Ighv14-2 ENSMUSG00000106325 Ighv8-13 ENSMUSG00000094075 Asb13 Net1 Akr1c18 Pitrm1 B3galnt2 Mplkip H2ac13 H2bc13 ENSMUSG00000105014 Prss16 Btn1a1 Gm11338 Trim38
Dusp22 Irf4 Serpinb6b 1700011B04Rik ENSMUSG00000114329 ENSMUSG00000100932 Rreb1 ENSMUSG00000100071 Hivep1 Tbc1d7 Ranbp9 Gm47460 Nup153 Gm48325 Zfp169 ENSMUSG00000053181 Bicd2 Cenpp Nol8 Cltb B4galt7 Caml Gm47587 Gm47250 Rslcan18
Zfp595 Zfp874b Zfp85 ENSMUSG00000112964 ENSMUSG00000077337 Ell2 ENSMUSG00000114125 Msh3 Dhfr Zfyve16 ENSMUSG00000093106 Gcnt4 Gfm2 Nsa2 Bdp1 Kdg4 Slc30a5 Smim15 Depdc1b ENSMUSG00000090358 Mir1904 Gm15288 Ncf2-rs Gm3226 Pelo
Gm10734 Mrps30 ENSMUSG00000097411 Tmem267 3110070M22Rik ENSMUSG00000114586 Ngly1 Top2b Gm6773 Nr1d2 Gng2 Usp54 Pofut4 Samd8 ENSMUSG00000114785 Arhgef3 Hacl1 Gm49387 Tmem273 Txndc16 Gpr137c Gnpnat1 Wdhd1 Socs4 4930447J18Rik
Pip4p1 Gm49342 Pnp Ear14 Or10g1b Oxa1l Lrp10 Rem2 Prmt5 Gm8894 Rnf31 Psme2 Cbln3 Khnyn ENSMUSG00000114820 2410022M11Rik Cryl1 Eef1akmt1 1700039M10Rik Gm26440 Gm20430 Nup58 ENSMUSG00000084465 Fdft1 Extl3
Esco2 Clu Bnip3l Cysltr2 Gm16409 Lrrc63 ENSMUSG00000115450 Akap11 ENSMUSG00000088971 Acod1 ENSMUSG00000102112 Rpl37 Ttc33 ENSMUSG00000087532 ENSMUSG00000115116 Nup155 Sub1 1810049J17Rik Gm9501 Gm34150 Gm35019 ENSMUSG00000115009 Baalc Rims2 Emc2
Gm10373 Gm24041 Gm7708 Gm2682 Myc Them6 Zfp623 Ccdc166 ENSMUSG00000115946 Hgh1 Slc39a4 C030006K11Rik Myh9 Ankrd54 Gm10863 Ddx17 Sun2 Gm16576 Syngr1 Ttll1 Gm49539 Mir6958 Lrrk2 Slc38a2 Hdac7
Ddx23 Rnd1 Gm49437 ENSMUSG00000116506 Lmbr1l Troap Gm34284 Bcdin3d Larp4 Gm49475 Smagp Bin2 Itgb7 Atf7 ENSMUSG00000084304 Glyr1 Ubn1 Snx29 Mzt2 Yars2 Cdc45 Ufd1 Psmd2 2510009E07Rik Tra2b
Bcl6 Gm37419 Gm32312 Atp13a4 Pigz Gm49731 Wdr53 Fbxo45 Tm4sf19 Fyttd1 Rubcn Kalrn Gm49728 Fam162a Mix23 Cstdc4 ENSMUSG00000116945 Gm49662 Ccdc191 Qtrt2 Atp6v1a Usf3 Cd200r1 Gm29686 Gm26369
Pcnp Filip1l 4930478L05Rik Mrpl39 Gm15965 Ifnar1 Cryzl1 Tagap Mpc1 T2 Gm5491 Sod2 Gm49761 Zfp52 Nherf2 Jmjd8 Gm49773 Gm49803 Anks1 Cdkn1a Tbc1d22b Tmem217 Tmem217b Gm28052 Btbd9
Tff1 Zfp81 Rgl2 Gm20461 Tnxb 1110038B12Rik Gm25744 Ltb Mir6973a H2-T24 Gabbr1 Tnfrsf21 Abcc10 Tbcc Tbc1d5 Satb1 Sgo1 Dreh Ppp4r1 Gm20703 Gm49902 Gm16519 Gm41611 Emilin2 Smchd1
ENSMUSG00000117637 Lbh Birc6 Strn Qpct Cdkl4 Thumpd2 Gm4832 ENSMUSG00000092549 Mtpap Zfp438 Gm29199 Cabyr ENSMUSG00000091561 Slc23a1 Sting1 Pcdhgc5 Rnf14 Gm23205 Ndfip1 Arhgap26 Lox Gramd2b ENSMUSG00000118153 Prrc1
Grpel2 1500015A07Rik ENSMUSG00000118101 Gm46618 Gm17943 Rpl17 Gm23301 Gm26202 Snord58b BC031181 Gm50313 ENSMUSG00000118004 Ier3ip1 ENSMUSG00000117732 Gm50209 Gm30889 Ptgr3 Mir6985 Rce1 Rbm4b Sf3b2 Gm50203 Ap5b1 Map3k11 Pcnx3
Gm50315 Kcnk7 Fkbp2 Zfta Plaat5 Gm25894 Hnrnpul2 Ttc9c Ganab Incenp ENSMUSG00000118100 Gm50324 Ccdc86 Osbp Zfand5 Zng1 Dock8 Gm50425 Atad1 Ankrd22 Stambpl1 Ifit1 Ifit1bl2 Pcgf5 Marchf5
Cpeb3 Frat1 Ubtd1 Hps1 Gm16244 Gm50323 Scd2 ENSMUSG00000117848 Wbp1l As3mt Gm19557 Slk Xpnpep1 Dusp5 Gm50394 Atrnl1 Gfra1 Rpp38 Gm13391 Gm13219 Gm37851 Gm17490 4930426L09Rik Pip4k2a Dph7
Cysrt1 Uap1l1 Glt6d1 Surf6 Med22 Rpl7a Brd3os Med27 Urm1 Cercam Fnbp1 Ncs1 Ciz1 Naif1 St6galnac6 Lrsam1 Angptl2 ENSMUSG00000085463 Cntrl ENSMUSG00000085201 Ppp6c Arhgap15 Mmadhc Gm13483 Nr4a2
ENSMUSG00000053472 Pkp4 Pla2r1 Psmd14 Galnt3 Gm28638 Gm37747 Klhl41 Phospho2 Cfap210 Gm13632 Map3k20 Gm14426 Dusp19 Timm10 Fnbp4 ENSMUSG00000091037 Nr1h3 ENSMUSG00000087018 Slc35c1 ENSMUSG00000083495 ENSMUSG00000076233 ENSMUSG00000087910 Spred1 Fam98b
Thbs1 Cdan1 Gatm Secisbp2l Ap4e1 Ciao1 Tmem127 Gm52974 Gm14010 Anapc1 Ckap2l Gm14023 Sirpa ENSMUSG00000077004 Mavs Thbd Apmap Entpd6 ENSMUSG00000082283 Pxmp4 Rab5if Dsn1 Serinc3 0610039K10Rik Sys1
Gm14267 Cse1l Gm11475 Pfdn4 Gm16796 Aurka Cstf1 Rgs19 ENSMUSG00000088229 C030034L19Rik Cp Gyg1 Tbl1xr1 Mir466q Rpl22l1 ENSMUSG00000103827 1700017M07Rik Mccc1 Mccc1os Gm12534 Spry1 Gm42922 Plk4 Gm30173 ENSMUSG00000105226
P2ry13 Aadacl2fm3 Trim59 Ppm1l B3galnt1 Gm37256 Fhdc1 Fbxw7 Sh3d19 Rps3a1 Gm37933 Gm23025 Btf3-ps12 Etv3 Crabp2 1500004A13Rik Scamp3 Krtcap2 Adam15 Cks1b Pbxip1 Gm53012 Gm16048 ENSMUSG00000104135 ENSMUSG00000087660
Pip5k1a Mindy1 H2ac21 Gm15444 ENSMUSG00000106431 H2ac18 Gm20634 Ankrd35 Sec22b Gm15999 Trim45 Slc16a1 Rhoc Amigo1 Slc25a24 Gm19391 Slc72a1 Gm43568 Snora24 ENSMUSG00000104960 Gm43011 Alpk1 Sec24b Ints12 Gstcd
Adh5 Gbp7 Lmo4 Adgrl2 Gm43573 Zranb2 ENSMUSG00000105834 Ankrd13c Srsf11 Rps20 Gm24016 Pdp1 1700123M08Rik Tmem67 Pip4p2 Pnisr Map3k7 Ndufb6 Aptx Fam219a Dnai1 Il11ra1 ENSMUSG00000096974 Cd72 Zbtb5
Alg2 Sec61b Nr4a3 Rad23b Ecpas Snx30 Bspry Orm1 Tlr4 ENSMUSG00000088367 Dmac1 Plin2 Wincr1 Gm12602 Cdkn2b Gm12610 Caap1 ENSMUSG00000085710 Gm12681 Gm12798 Dynlt5 Tceanc2 Lrp8 Coa7 Txndc12
Btf3l4 Faf1 ENSMUSG00000094405 Cdc20 Gm12898 Ctps1 Nfyc ENSMUSG00000082891 Mir6398 ENSMUSG00000087307 Gnl2 Zc3h12a Zmym4 Tmem200b Gm12992 Gm50475 ENSMUSG00000070717 Snora16a Snhg12 ENSMUSG00000105911 Eya3 Crybg2 Aunip Rsrp1 Casp9
Pramel12 Mthfr Gm16188 Rere Park7 Gm23405 Vamp3 Espn Tmem240 1500002C15Rik Speer1c ENSMUSG00000096846 Speer1m Orc5 6030443J06Rik ENSMUSG00000096832 ENSMUSG00000105987 ENSMUSG00000086769 Cdk5 Chpf2 Mir671 Ppp1cb Gm43850 Nicol1 Rgs12
Zbtb49 Lyar Bod1l Cd38 Gm16014 Gm43183 Ncapg 1600023N17Rik ENSMUSG00000088646 Pgm2 Gm42564 Gm43627 Ugdh Gm22929 1700126H18Rik Nsun7 Gm43794 Yipf7 Tec Fryl Cwh43 Gm18593 Gm9958 Septin11 Gm43173
Hnrnpd 5430416N02Rik ENSMUSG00000098711 ENSMUSG00000098793 Gm42690 Slc10a6 Mir5619 ENSMUSG00000097877 Gbp11 Zfp326 Gm22557 Evi5 Ccdc121rt3 ENSMUSG00000106191 Tmem119 Mlec Coq5 Triap1 Gatc 4933424N20Rik Gm43637 Oas1g Acad12 Atp2a2 Pitpnm2
Atp6v0a2 Ran Cct6a Polr2j Sh2b2 Plod3 Znhit1 Epo Gnb2 ENSMUSG00000090873 ENSMUSG00000106435 ENSMUSG00000098690 Gpr146 Mad1l1 Snx8 Mir7039 Smurf1 Zkscan14 Zkscan5 Slc7a1 Katnal1 Gm43332 ENSMUSG00000107271 Gm20488 4930500F04Rik
Akr1b1 Zfp862-ps Gm32479 ENSMUSG00000108060 Prr15 9130019P16Rik Tigd2 Vmn1r39 Gm25260 A430010J10Rik Gm23346 Cd8b1 Smyd1 Gm44172 Hk2 Rtkn 1700003E16Rik Wdr54 ENSMUSG00000108780 Gm33024 ENSMUSG00000088849 Tprkb Nat8f1 Gm44292 Anxa4
Nfu1 Gm44417 Gm44187 Gm26175 ENSMUSG00000094510 Gm15083 ENSMUSG00000107994 Tmem40 ENSMUSG00000092625 Washc2 9530062K07Rik Or13a1 Gm18485 Lrtm2 Kdm5a ENSMUSG00000093409 Aicda Gm44132 Clec4d C1s2 Spsb2 Lpar5 Mrpl51 Ncapd2 Rad51ap1
Parp11 Itfg2 Gm43914 Klrd1 Klrc3 Klrc2 Gm44828 Magohb Gm44958 Gm17088 Mgst1 Etnk1 Gm22792 Dnai7 Gm44151 Tarm1 Tsen34 Mboat7 Pira2-ps1 Pira13 Kmt5c Gm24537 Rpl28 Ube2s U2af2
Zfp787 Zscan18 Chmp2a Nop53 ENSMUSG00000093249 Pnma8c ENSMUSG00000097266 Clptm1 Smg9 Rabac1 Atp1a3 B9d2 Ccdc97 Map3k10 Psmc4 Mrps12 Sars2 Gm44699 Ggn Mir7668 Hamp Gm45096 Cebpa Gm45091 Dpy19l3
Zfp619 Siglecf Zfp819 Siglece Shank1 Emc10 Garin5a Pnkp Fuz Cd37 Zdhhc13 Gm37613 Gm45001 Nipa2 ENSMUSG00000087178 1810008I18Rik Gm44738 Gm44835 Gm37608 Gm44917 Tmem135 Gm15413 Pak1 Tsku Gm19182
P4ha3 Rab6a ENSMUSG00000109171 Folr2 Or52b3 Or52i2 Trim5 Trim30d Or2ag2b ENSMUSG00000109861 Nrip3 ENSMUSG00000087621 Syt17 Gm44652 Eef2k Gm29759 Mapk3 ENSMUSG00000064429 Sephs2 Gm44729 Chst15 Fgfr2 Ctbp2 5830432E09Rik Or12j3
Rassf7 Gm10575 Tnni2 Pnpla6 Timm44 Slc9d1 Dcun1d2 ENSMUSG00000107742 Gm16350 Kbtbd11 Gpat4 ENSMUSG00000103925 2310008N11Rik Tti2 Snord13 Nrg1 ENSMUSG00000054247 Pcm1 Aga Neil3 ENSMUSG00000045746 Ell Iqcn Use1 Niban3
Zfp617 Ap1m1 Gm45714 Gm45602 Gm45435 Gipc1 Adgre5 Mri1 Calr ENSMUSG00000087685 Farsa Prdx2 Thsd8 Wdr83 Wdr83os Gpt2 Nlrc5 Cpne2 ENSMUSG00000070111 Kifc3 Elmo3 Tsnaxip1 Smpd3 St3gal2 Ddx19a
Ddx19b Znrf1 Gabarapl2 Cmc2 Cenpn Cmip Plcg2 Usp10 ENSMUSG00000092329 Gm28324 Gm20681 Rnf166 Ctu2 Aprt Acsf3 Gm39271 2810013P06Rik Gm10719 Cwf19l2 Casp12 Mmp1b Gm47321 Gm47319 Gm47154 Gm24339
